Organism: Xenopus tropicalis
Source: Alliance of Genome Resources disease annotations
Evidence codes: IEA electronic annotation

Associated genes (2):
- prkar1a (protein kinase cAMP-dependent type I regulatory subunit alpha): implicated via orthology, IEA based on PRKAR1A (Hsa), Prkar1a (Mmu)
- pde4d (phosphodiesterase 4D): implicated via orthology, IEA based on PDE4D (Hsa)

Disease: acrodysostosis
A dysostosis that results in shortening of interphalangeal joints located in hand or located in foot along with mental deficiency.
Identifier: DOID:14669
Synonyms: acrodysplasia; Arkless-Graham syndrome; Maroteaux-Malamut syndrome; nasal hypoplasia-peripheral dysostosis-mental retardation syndrome; peripheral dysostosis; peripheral dysostosis-nasal hypoplasia-mental retardation (PNM) syndrome
Parent terms: is a intellectual disability; is a dysostosis; is a osteochondrodysplasia
